Organism: Schizosaccharomyces pombe
Source: PomBase single-locus phenotype annotations

Genes whose perturbation gives this phenotype (2):
- rad50 (DNA repair protein Rad50): rad50delta (deletion, Chromatin immunoprecipitation experiment) PMID:29215009
- ctp1 (CtIP family endonuclease): ctp1delta (deletion, Chromatin immunoprecipitation experiment) PMID:29215009

Phenotype: increased protein localization to chromatin at stalled replication fork
A cell phenotype observed in the vegetative growth phase of the life cycle in which the localization of a protein to chromatin at stalled replication forks is increased.
Identifier: FYPO:0006322
Synonyms: increased protein localisation to chromatin at stalled replication fork during vegetative growth
Parent terms: is a increased protein localization to chromatin during vegetative growth
